Organism: Mus musculus (genes given as human orthologs)
Source: Harmonizome dataset Allen Brain Atlas Adult Mouse Brain Tissue Gene Expression Profiles
Set type: tissue
Association: gene-tissue associations by differential expression of gene across tissues
Measurement: gene expression by in situ hybridization

High expression (400):
LOC101929327 CTPS1 MUSK USF3 IL10RA CRLS1 P2RY1 HNRNPH3 AK9 CFAP95 OR4K5 TSKU MRPL41 IBSP CRB1 POLA1 INPP4B NECAB1 TSPAN4 CA9 ADGRD1 CFAP126 CCL25 ATXN1 ID4
DDAH1 SAXO4 RAD9B DSG2 CEP152 CASD1 MCUB DSG4 HENMT1 CACNA1G SYT6 TEKT1 CFAP43 RSPO1 CAPSL CFAP161 MIA SPATA22 MEFV SLC45A2 RBFOX1 S100A13 GALNT5 FBXL13 KIF9
LRRC46 INSRR KCNMB1 POSTN ODF1 DNAH12 FAM151B ESR2 LRRC36 CFAP44 TTC21A ANKUB1 SHC1 MAN2B2 SPA17 TBCK HSH2D KCNK16 XPR1 SCN3A NPB FMO2 GBX2 IDH2 EVA1B
C16orf54 AK7 MAP3K19 APOBEC4 GPX8 CNMD GRK5 DNAH2 FZD7 MAK THBS2 CFAP70 SH3BGRL DNALI1 CIB4 SLC2A1 SH2B2 HFM1 CD55 DNAAF3 SNAPC3 UQCC2 POLR3B CABCOCO1 SOX2
ZFHX3 GREB1 USP18 SNX31 RARRES2 GPX1 PAX1 BAHCC1 SLC25A13 CDHR4 TNFSF13 TMEM215 RUNX2 RTL6 SPAG8 SMIM5 ARVCF EEIG1 ENKUR XIRP1 C20orf96 GSTM2 EEF1D CLK1 REG4
AP4M1 MOSPD2 TMEM212 ARMC3 WWC1 PGLS PNP RCN1 ZNF474 TSGA10 SLC2A13 PPAN CD9 LZTS1 MIEF2 FAM216B CHUK C2orf69 C14orf39 GALNT2 SPATA18 ITSN1 TM4SF1 CCR10 CHST10
DYNLRB2 AWAT2 C10orf53 GOT1L1 GLI2 IRF8 RAPGEF3 CHKA ZC3H12C PAK1IP1 OR13J1 PLCD3 CES3 TTC29 CERS4 PHF5A LOC100652824 PRLR AADACL4 PDGFRA CFAP65 FANCI DNAI2 ATOSB DYNLT4
UBXN10 PNRC2 C5 MTTP NPL SNTB1 LOC100506944 EFHC2 SUCO CD3D NUDT2 RREB1 LTBP1 NANOS3 TMEM107 RERG TRAPPC14 EPHX2 CCDC169-SOHLH2 EZR VWA3A GPR17 EPGN JAM2 MRPL36
XPO1 FUBP1 EOMES DNAH5 GDPD2 DNAH6 ADGRB3 LAMA3 NCDN SPATA24 GRIK1 GPR153 ATAD5 AP1S3 SYT10 TMEM258 OPRM1 CSF1 ANKRD44 IL18RAP DDR1 WRN NXPE4 TRAIP AGL
SLC23A2 COL8A2 LILRB4 MAOB CDH26 RNPEP LRFN5 PYY ARMC2 LIAT1 PROM2 ECRG4 DLEC1 CNTN4 TSNAXIP1 ZMYM6 EPHA1 RRM2 CTSC ACACB BRDT PPIL6 FRMPD2 NUPR2 DENND2C
C22orf23 CFAP54 CCDC136 KLHDC7A CALR ZNF644 VWA3B ARMCX2 CFAP157 TOX LIMD1 XKR9 STEAP1 CNTNAP3 FAM221B DNAH10 KLHDC8B EDN1 FSIP1 TTC12 TIMP3 LYRM9 L1CAM RDH5 RING1
TNFSF8 XRRA1 PHKA1 DNAH9 RIPOR2 SMURF2 DYDC2 ZNF423 TRPV4 MLST8 CPXCR1 RP2 UPK3BL1 PRKG2 ENTPD5 PALMD MMP12 TTLL8 SPAG16 ANO1 PCSK2 ITGB2 CDCA8 DRC11 CRHR2
COX18 SORBS3 NDST1 ADH1C PCOLCE2 APOLD1 TTC14 TTR BRWD3 RNFT1 TOM1 CYLD EFHC1 SGCG TYSND1 FMNL3 COL4A4 RSBN1L GPR4 VWC2 GLP1R STOML3 SLC31A1 ZMAT4 PLA2G3
TSSK4 DNAI4 ZMYND10 TMEM150C TP53I13 DNAH1 OR9Q1 ATP7A CTNNB1 JAM3 PNISR CFAP100 CCDC60 TSPAN33 EPB41L4B CIMIP5 TSHR FLCN MFRP KRT18 C16orf46 IL36R GRIN2D ZBBX RBM27
CFAP69 BANF2 PBXIP1 TOX3 SLC24A3 DPP7 RNASET2 IRX4 MLF1 SERPINB7 PAPPA2 PDLIM4 POLK FAM53C ADRA2B MAP3K8 TERF2 FAP IGSF5 DLC1 CPSF4 SLC39A12 CCDC146 ODAD1 ELMO3
ZFYVE27 LOXL2 SFXN1 BRME1 SCN5A CSRP2 SPAG6 MORN1 RIBC2 DBR1 SAXO2 MAPK15 ODAD2 MAGEL2 CADM1 HNRNPH1 TNFAIP8 LRRK2 KLHL38 TEKT4 MAOA ACAA2 SLC8B1 LTN1 BCAP29

Low expression (332):
KRT4, MAB21L3, CPN2, SLC22A16, ADA, DCAF17, WASHC5, GPHB5, LOC152586, GNAZ, ZNF362, UGT2A3, GCGR, MSRB2, HERPUD2, MTF1, MBNL3, ZFAND2B, HARS1, RMC1, SDHAF3, SLC4A7, DCAF4, TMPRSS11F, RARA,
IRAK4, MPO, CLRN1, AP4B1, BCDIN3D, YPEL5, C12orf42, BEST2, RNPEPL1, TM4SF4, EFNA3, ASB12, GLYCTK, GATAD2A, OXNAD1, RNF185, C5orf63, MST1R, PINX1, APLNR, TASL, RBMX2, FHL2, NEUROD6, CIDEC,
ARMCX5, PLEK2, TUBD1, TSC22D2, GPR119, NEUROD1, TMEM117, SZT2, ZBTB18, GCM1, OR4B1, PXK, UMOD, MRPL22, CYB561A3, GFPT2, RNF40, DNAJB13, CCS, CDKN2AIP, BLOC1S3, DEF6, NRCAM, SCNN1B, PRSS12,
TOMM40, FSTL3, CCDC63, TRAF3IP3, BBLN, ATP4A, SEPTIN6, SIRT3, NIFK, PTGIR, C2orf68, SDR42E1, HAUS7, PIGC, PXMP4, PDZK1, ACOT9, FGF4, KASH5, BCL7B, CHCHD5, CDK20, SOX6, RGS18, CHRD,
CAMP, ETV6, MRPL53, C2orf80, IGHMBP2, TSGA10IP, SLC38A9, REN, TCFL5, TGFBRAP1, GDF7, HIF1AN, SYN3, GRIPAP1, TRDN, NPNT, FBXO46, WASHC4, TEX12, NNMT, GNPDA1, LYSMD2, TSEN54, GBP5, TXNDC15,
SAMD15, ICA1, CALN1, FCRL1, MPL, ST8SIA5, TMEM80, UGT2B10, ABLIM2, ZZZ3, TMPRSS11D, IRF2, POU4F3, SCGB1A1, SVIP, ATP12A, ARRDC2, SLC38A7, AURKB, NUP42, SMIM19, CDKN3, ST3GAL5, SIGLEC9, POP5,
HSD17B2, MYBPC1, HOXC13, MEGF10, DIABLO, EFHD1, GABRP, L3MBTL4, DMGDH, POP7, GPR87, MTHFD2, FUNDC1, LYSMD3, EVPL, TBP, P3H1, PPP4R3B, ZNF691, MRGPRF, NAA15, HTR3B, POFUT4, MUCL3, GALNT11,
MANEA, CCRL2, ERBB2, BFAR, ABCB6, ST3GAL3, PLAC8L1, NOP53, PPP1R7, AMDHD1, ENDOV, ROMO1, OR51F2, PELI3, CAMK2G, CSNK2B, KBTBD2, TNK2, SLAMF6, ABCD2, TXK, FBXW5, CELA2A, OR52B2, RIGI,
GAL3ST4, UBL4A, WDR18, GMDS, SMG5, PGM2, OR6B1, MTX1, ADAM18, DHRS7C, KLK5, SPMIP3, ZG16, DHX34, STX1B, KCNC4, NFIB, AKT1S1, MYPN, ADAM11, A1CF, CD2, PPIP5K2, ZDHHC13, NFYB,
DAB2IP, BTK, SYNCRIP, STK35, DNAJC19, CNKSR2, CDKN2D, INPP5E, COMMD5, TAX1BP1, RBM46, GLCCI1, SLC2A3, HMOX2, NUFIP2, TRAPPC1, FUT1, OR52L1, DRAM1, PGGHG, POC5, CYP27B1, MINPP1, SHQ1, CD200R1,
AGTR1, PHOSPHO1, EFR3A, PIN4, SENP1, PRMT7, EFCAB7, CLEC12B, ANGPTL1, ABHD16B, ZNF606, CXCR2, SLC16A8, FGF20, FOXH1, STX19, HEMK2, RPP25, SRP54, UEVLD, OR11A1, POLR2B, FNDC10, GLS2, TMEM230,
PRELID3A, CAMSAP1, GLMN, ANKRD46, RNF19B, REEP6, JARID2, CD8A, MYBPC2, PEX14, RECQL, FEM1A, MGST3, ACKR3, APAF1, DHH, DCBLD2, LMAN2, TAS1R2, CEP41, ZNHIT2, PWP1, CACYBP, MCEMP1, REC114,
MRPS25, FLNC, VMP1, PEDS1, CRLF1, TEDC2, GPR18, C2orf76, TNFSF12, MLXIPL, DPAGT1, GSX2, PAN2, PSMD7, RNASEH2B, GINS4, SERPINE1, ACBD6, COX6B1, TNNI3K, BRICD5, CIAO3, TLX3, TTC24, KLHL27,
TFAP2A, SLC7A2, CSTF2T, YJU2B, KCNAB3, IL25, MYADML2

Gene set: nucleus of the stria medullaris (prethalamic)
